# ubiquitin ligase-substrate adaptor activity (GO:1990756)

Organism: Homo sapiens
Source: miEAA, GO Annotations indirect mature

microRNAs (1059):
hsa-let-7a-2-3p, hsa-let-7a-3p, hsa-let-7b-3p, hsa-let-7c-3p, hsa-let-7d-5p, hsa-let-7e-5p, hsa-let-7f-1-3p, hsa-let-7f-2-3p, hsa-let-7g-3p, hsa-let-7i-3p, hsa-miR-1-3p, hsa-miR-100-5p, hsa-miR-101-3p, hsa-miR-103a-3p, hsa-miR-105-5p, hsa-miR-106a-3p, hsa-miR-106a-5p, hsa-miR-106b-5p, hsa-miR-10a-3p, hsa-miR-10a-5p, hsa-miR-10b-3p, hsa-miR-10b-5p, hsa-miR-1178-5p, hsa-miR-1183, hsa-miR-1184,
hsa-miR-1185-1-3p, hsa-miR-1185-2-3p, hsa-miR-1193, hsa-miR-1197, hsa-miR-1200, hsa-miR-1202, hsa-miR-1205, hsa-miR-1207-5p, hsa-miR-122-5p, hsa-miR-1224-5p, hsa-miR-1226-5p, hsa-miR-1229-3p, hsa-miR-1229-5p, hsa-miR-122b-5p, hsa-miR-1231, hsa-miR-1233-5p, hsa-miR-1237-5p, hsa-miR-1248, hsa-miR-1249-5p, hsa-miR-1250-3p, hsa-miR-1253, hsa-miR-1255b-2-3p, hsa-miR-1256, hsa-miR-1258, hsa-miR-125a-3p,
hsa-miR-125b-2-3p, hsa-miR-1265, hsa-miR-127-5p, hsa-miR-1271-3p, hsa-miR-1273h-5p, hsa-miR-1277-5p, hsa-miR-1278, hsa-miR-128-3p, hsa-miR-1281, hsa-miR-1283, hsa-miR-1285-3p, hsa-miR-1285-5p, hsa-miR-1287-5p, hsa-miR-1289, hsa-miR-129-5p, hsa-miR-1292-3p, hsa-miR-1293, hsa-miR-1295a, hsa-miR-1295b-5p, hsa-miR-1297, hsa-miR-1299, hsa-miR-1301-3p, hsa-miR-1303, hsa-miR-1304-3p, hsa-miR-1304-5p,
hsa-miR-1305, hsa-miR-130a-3p, hsa-miR-130b-3p, hsa-miR-130b-5p, hsa-miR-132-3p, hsa-miR-1324, hsa-miR-133a-5p, hsa-miR-134-5p, hsa-miR-1343-3p, hsa-miR-135a-3p, hsa-miR-137-3p, hsa-miR-138-1-3p, hsa-miR-138-2-3p, hsa-miR-138-5p, hsa-miR-141-5p, hsa-miR-142-3p, hsa-miR-142-5p, hsa-miR-143-3p, hsa-miR-144-3p, hsa-miR-147a, hsa-miR-148a-3p, hsa-miR-149-3p, hsa-miR-149-5p, hsa-miR-151a-5p, hsa-miR-153-3p,
hsa-miR-153-5p, hsa-miR-155-5p, hsa-miR-15a-3p, hsa-miR-15a-5p, hsa-miR-15b-5p, hsa-miR-16-1-3p, hsa-miR-16-2-3p, hsa-miR-16-5p, hsa-miR-17-3p, hsa-miR-17-5p, hsa-miR-181a-2-3p, hsa-miR-181a-5p, hsa-miR-181b-2-3p, hsa-miR-181b-3p, hsa-miR-181b-5p, hsa-miR-181c-5p, hsa-miR-181d-5p, hsa-miR-1827, hsa-miR-183-3p, hsa-miR-183-5p, hsa-miR-186-5p, hsa-miR-187-5p, hsa-miR-18a-3p, hsa-miR-18a-5p, hsa-miR-1909-3p,
hsa-miR-190a-3p, hsa-miR-1910-3p, hsa-miR-1912-3p, hsa-miR-1914-5p, hsa-miR-192-3p, hsa-miR-192-5p, hsa-miR-193b-3p, hsa-miR-193b-5p, hsa-miR-194-5p, hsa-miR-195-3p, hsa-miR-195-5p, hsa-miR-196a-3p, hsa-miR-197-3p, hsa-miR-197-5p, hsa-miR-1972, hsa-miR-1976, hsa-miR-19a-3p, hsa-miR-19a-5p, hsa-miR-19b-1-5p, hsa-miR-19b-2-5p, hsa-miR-19b-3p, hsa-miR-200c-5p, hsa-miR-203a-3p, hsa-miR-204-3p, hsa-miR-204-5p,
hsa-miR-205-3p, hsa-miR-2052, hsa-miR-208a-3p, hsa-miR-208b-3p, hsa-miR-20a-3p, hsa-miR-20a-5p, hsa-miR-20b-3p, hsa-miR-20b-5p, hsa-miR-21-5p, hsa-miR-210-3p, hsa-miR-211-5p, hsa-miR-2110, hsa-miR-2114-5p, hsa-miR-2115-3p, hsa-miR-212-5p, hsa-miR-214-3p, hsa-miR-215-3p, hsa-miR-215-5p, hsa-miR-216a-3p, hsa-miR-216a-5p, hsa-miR-216b-3p, hsa-miR-216b-5p, hsa-miR-218-5p, hsa-miR-219a-2-3p, hsa-miR-219b-5p,
hsa-miR-221-3p, hsa-miR-221-5p, hsa-miR-222-3p, hsa-miR-223-5p, hsa-miR-224-3p, hsa-miR-224-5p, hsa-miR-2276-3p, hsa-miR-2276-5p, hsa-miR-2277-3p, hsa-miR-2278, hsa-miR-2392, hsa-miR-23a-5p, hsa-miR-23b-3p, hsa-miR-23b-5p, hsa-miR-24-3p, hsa-miR-2467-3p, hsa-miR-25-3p, hsa-miR-2681-5p, hsa-miR-2682-5p, hsa-miR-26a-5p, hsa-miR-26b-3p, hsa-miR-26b-5p, hsa-miR-27a-3p, hsa-miR-27a-5p, hsa-miR-27b-3p,
hsa-miR-296-3p, hsa-miR-296-5p, hsa-miR-297, hsa-miR-299-3p, hsa-miR-29a-3p, hsa-miR-29b-2-5p, hsa-miR-29b-3p, hsa-miR-29c-3p, hsa-miR-301a-3p, hsa-miR-301b-3p, hsa-miR-302a-3p, hsa-miR-302a-5p, hsa-miR-302b-3p, hsa-miR-302c-3p, hsa-miR-302d-3p, hsa-miR-302e, hsa-miR-3064-5p, hsa-miR-3065-3p, hsa-miR-3065-5p, hsa-miR-30a-5p, hsa-miR-30b-3p, hsa-miR-30b-5p, hsa-miR-30c-1-3p, hsa-miR-30c-2-3p, hsa-miR-30c-5p,
hsa-miR-30d-5p, hsa-miR-30e-5p, hsa-miR-31-5p, hsa-miR-3115, hsa-miR-3117-3p, hsa-miR-3118, hsa-miR-3120-3p, hsa-miR-3120-5p, hsa-miR-3121-3p, hsa-miR-3122, hsa-miR-3123, hsa-miR-3124-3p, hsa-miR-3126-3p, hsa-miR-3127-5p, hsa-miR-3128, hsa-miR-3129-3p, hsa-miR-3132, hsa-miR-3133, hsa-miR-3135b, hsa-miR-3136-3p, hsa-miR-3136-5p, hsa-miR-3140-3p, hsa-miR-3140-5p, hsa-miR-3143, hsa-miR-3144-5p,
hsa-miR-3146, hsa-miR-3149, hsa-miR-3151-5p, hsa-miR-3152-3p, hsa-miR-3153, hsa-miR-3154, hsa-miR-3156-3p, hsa-miR-3156-5p, hsa-miR-3158-3p, hsa-miR-3158-5p, hsa-miR-3160-3p, hsa-miR-3160-5p, hsa-miR-3161, hsa-miR-3163, hsa-miR-3165, hsa-miR-3166, hsa-miR-3173-3p, hsa-miR-3175, hsa-miR-3176, hsa-miR-3178, hsa-miR-3179, hsa-miR-3180, hsa-miR-3180-3p, hsa-miR-3181, hsa-miR-3183,
hsa-miR-3185, hsa-miR-3187-5p, hsa-miR-3190-5p, hsa-miR-3191-3p, hsa-miR-3192-5p, hsa-miR-3196, hsa-miR-3198, hsa-miR-3199, hsa-miR-32-5p, hsa-miR-3202, hsa-miR-320a-3p, hsa-miR-320b, hsa-miR-320c, hsa-miR-320d, hsa-miR-324-3p, hsa-miR-324-5p, hsa-miR-326, hsa-miR-329-3p, hsa-miR-330-5p, hsa-miR-331-3p, hsa-miR-335-3p, hsa-miR-335-5p, hsa-miR-338-5p, hsa-miR-339-3p, hsa-miR-339-5p,
hsa-miR-33a-3p, hsa-miR-340-5p, hsa-miR-342-3p, hsa-miR-346, hsa-miR-34a-5p, hsa-miR-34b-5p, hsa-miR-34c-3p, hsa-miR-34c-5p, hsa-miR-3605-5p, hsa-miR-3606-3p, hsa-miR-3609, hsa-miR-361-5p, hsa-miR-3612, hsa-miR-3613-3p, hsa-miR-3616-3p, hsa-miR-3617-3p, hsa-miR-3618, hsa-miR-3619-5p, hsa-miR-362-3p, hsa-miR-363-3p, hsa-miR-363-5p, hsa-miR-3646, hsa-miR-3652, hsa-miR-3655, hsa-miR-365a-3p,
hsa-miR-365a-5p, hsa-miR-365b-5p, hsa-miR-3660, hsa-miR-3662, hsa-miR-3663-3p, hsa-miR-3663-5p, hsa-miR-3665, hsa-miR-3666, hsa-miR-3668, hsa-miR-367-3p, hsa-miR-3671, hsa-miR-3672, hsa-miR-3674, hsa-miR-3678-3p, hsa-miR-3681-3p, hsa-miR-3682-3p, hsa-miR-3682-5p, hsa-miR-3685, hsa-miR-3688-5p, hsa-miR-3689a-3p, hsa-miR-3689b-3p, hsa-miR-3689c, hsa-miR-3689d, hsa-miR-3691-5p, hsa-miR-3714,
hsa-miR-371a-5p, hsa-miR-371b-5p, hsa-miR-372-3p, hsa-miR-372-5p, hsa-miR-373-3p, hsa-miR-373-5p, hsa-miR-374a-5p, hsa-miR-374b-3p, hsa-miR-374b-5p, hsa-miR-376a-5p, hsa-miR-377-3p, hsa-miR-377-5p, hsa-miR-378a-3p, hsa-miR-378a-5p, hsa-miR-379-3p, hsa-miR-380-3p, hsa-miR-380-5p, hsa-miR-382-5p, hsa-miR-383-3p, hsa-miR-383-5p, hsa-miR-384, hsa-miR-3910, hsa-miR-3911, hsa-miR-3913-3p, hsa-miR-3913-5p,
hsa-miR-3915, hsa-miR-3918, hsa-miR-3919, hsa-miR-3921, hsa-miR-3922-3p, hsa-miR-3924, hsa-miR-3925-3p, hsa-miR-3925-5p, hsa-miR-3926, hsa-miR-3927-3p, hsa-miR-3928-3p, hsa-miR-3928-5p, hsa-miR-3929, hsa-miR-3934-5p, hsa-miR-3935, hsa-miR-3938, hsa-miR-3941, hsa-miR-3942-3p, hsa-miR-3960, hsa-miR-3972, hsa-miR-3973, hsa-miR-3974, hsa-miR-3976, hsa-miR-410-3p, hsa-miR-411-3p,
hsa-miR-411-5p, hsa-miR-421, hsa-miR-423-3p, hsa-miR-424-5p, hsa-miR-425-3p, hsa-miR-4251, hsa-miR-4252, hsa-miR-4255, hsa-miR-4262, hsa-miR-4263, hsa-miR-4264, hsa-miR-4271, hsa-miR-4277, hsa-miR-4279, hsa-miR-4280, hsa-miR-4282, hsa-miR-4284, hsa-miR-4286, hsa-miR-4288, hsa-miR-4291, hsa-miR-4292, hsa-miR-4293, hsa-miR-4294, hsa-miR-4295, hsa-miR-4297,
hsa-miR-4301, hsa-miR-4305, hsa-miR-4307, hsa-miR-4308, hsa-miR-4309, hsa-miR-431-5p, hsa-miR-4310, hsa-miR-4312, hsa-miR-4314, hsa-miR-432-3p, hsa-miR-4323, hsa-miR-4324, hsa-miR-4325, hsa-miR-4326, hsa-miR-4328, hsa-miR-4329, hsa-miR-4420, hsa-miR-4421, hsa-miR-4422, hsa-miR-4424, hsa-miR-4429, hsa-miR-4430, hsa-miR-4433a-3p, hsa-miR-4433a-5p, hsa-miR-4435,
hsa-miR-4436b-3p, hsa-miR-4437, hsa-miR-4439, hsa-miR-4447, hsa-miR-4451, hsa-miR-4452, hsa-miR-4456, hsa-miR-4457, hsa-miR-4463, hsa-miR-4465, hsa-miR-4467, hsa-miR-4468, hsa-miR-4469, hsa-miR-4472, hsa-miR-4473, hsa-miR-4475, hsa-miR-4477a, hsa-miR-4478, hsa-miR-4482-3p, hsa-miR-4483, hsa-miR-4485-5p, hsa-miR-4487, hsa-miR-4488, hsa-miR-4490, hsa-miR-4494,
hsa-miR-4495, hsa-miR-4496, hsa-miR-4497, hsa-miR-449a, hsa-miR-449b-5p, hsa-miR-449c-5p, hsa-miR-450a-1-3p, hsa-miR-4513, hsa-miR-4514, hsa-miR-4519, hsa-miR-452-3p, hsa-miR-4524a-3p, hsa-miR-4524b-3p, hsa-miR-4526, hsa-miR-4528, hsa-miR-4533, hsa-miR-4534, hsa-miR-454-3p, hsa-miR-455-3p, hsa-miR-455-5p, hsa-miR-4632-5p, hsa-miR-4633-3p, hsa-miR-4634, hsa-miR-4635, hsa-miR-4638-5p,
hsa-miR-4639-5p, hsa-miR-4640-5p, hsa-miR-4645-5p, hsa-miR-4646-5p, hsa-miR-4648, hsa-miR-4651, hsa-miR-4652-5p, hsa-miR-4653-3p, hsa-miR-4653-5p, hsa-miR-4654, hsa-miR-4659a-3p, hsa-miR-4659b-3p, hsa-miR-4660, hsa-miR-4662a-5p, hsa-miR-4666b, hsa-miR-4668-5p, hsa-miR-4670-3p, hsa-miR-4672, hsa-miR-4673, hsa-miR-4680-3p, hsa-miR-4680-5p, hsa-miR-4682, hsa-miR-4685-5p, hsa-miR-4689, hsa-miR-4691-3p,
hsa-miR-4691-5p, hsa-miR-4692, hsa-miR-4694-3p, hsa-miR-4695-3p, hsa-miR-4695-5p, hsa-miR-4696, hsa-miR-4697-5p, hsa-miR-4698, hsa-miR-4699-5p, hsa-miR-4700-3p, hsa-miR-4703-3p, hsa-miR-4704-3p, hsa-miR-4708-5p, hsa-miR-4709-3p, hsa-miR-4709-5p, hsa-miR-4710, hsa-miR-4711-3p, hsa-miR-4711-5p, hsa-miR-4716-3p, hsa-miR-4716-5p, hsa-miR-4717-5p, hsa-miR-4719, hsa-miR-4720-5p, hsa-miR-4721, hsa-miR-4722-3p,
hsa-miR-4722-5p, hsa-miR-4723-3p, hsa-miR-4724-5p, hsa-miR-4725-3p, hsa-miR-4725-5p, hsa-miR-4726-5p, hsa-miR-4728-5p, hsa-miR-4729, hsa-miR-4732-5p, hsa-miR-4735-5p, hsa-miR-4736, hsa-miR-4738-3p, hsa-miR-4740-3p, hsa-miR-4740-5p, hsa-miR-4742-3p, hsa-miR-4747-5p, hsa-miR-4751, hsa-miR-4753-3p, hsa-miR-4753-5p, hsa-miR-4755-5p, hsa-miR-4757-5p, hsa-miR-4760-5p, hsa-miR-4762-5p, hsa-miR-4763-3p, hsa-miR-4764-5p,
hsa-miR-4766-3p, hsa-miR-4766-5p, hsa-miR-4768-3p, hsa-miR-4769-5p, hsa-miR-4770, hsa-miR-4772-5p, hsa-miR-4775, hsa-miR-4776-3p, hsa-miR-4779, hsa-miR-4781-3p, hsa-miR-4782-5p, hsa-miR-4787-5p, hsa-miR-4789-5p, hsa-miR-4793-5p, hsa-miR-4794, hsa-miR-4796-3p, hsa-miR-4797-5p, hsa-miR-4799-3p, hsa-miR-483-5p, hsa-miR-484, hsa-miR-485-5p, hsa-miR-487a-5p, hsa-miR-487b-5p, hsa-miR-488-3p, hsa-miR-489-3p,
hsa-miR-491-3p, hsa-miR-491-5p, hsa-miR-493-3p, hsa-miR-493-5p, hsa-miR-495-3p, hsa-miR-496, hsa-miR-497-5p, hsa-miR-498-5p, hsa-miR-499a-3p, hsa-miR-499b-3p, hsa-miR-5000-5p, hsa-miR-5003-3p, hsa-miR-5004-5p, hsa-miR-5006-3p, hsa-miR-5006-5p, hsa-miR-5008-5p, hsa-miR-500a-3p, hsa-miR-500b-3p, hsa-miR-5011-3p, hsa-miR-5011-5p, hsa-miR-503-3p, hsa-miR-504-3p, hsa-miR-504-5p, hsa-miR-505-3p, hsa-miR-508-5p,
hsa-miR-5087, hsa-miR-5088-3p, hsa-miR-5088-5p, hsa-miR-509-3p, hsa-miR-510-5p, hsa-miR-5100, hsa-miR-511-5p, hsa-miR-512-3p, hsa-miR-512-5p, hsa-miR-513a-3p, hsa-miR-513a-5p, hsa-miR-513b-5p, hsa-miR-513c-3p, hsa-miR-513c-5p, hsa-miR-514a-3p, hsa-miR-514a-5p, hsa-miR-514b-3p, hsa-miR-514b-5p, hsa-miR-516b-5p, hsa-miR-517-5p, hsa-miR-5187-3p, hsa-miR-5189-3p, hsa-miR-5189-5p, hsa-miR-518a-5p, hsa-miR-5190,
hsa-miR-5193, hsa-miR-5196-3p, hsa-miR-5196-5p, hsa-miR-5197-3p, hsa-miR-5197-5p, hsa-miR-519a-3p, hsa-miR-519b-3p, hsa-miR-519c-3p, hsa-miR-519d-3p, hsa-miR-520a-3p, hsa-miR-520b-3p, hsa-miR-520c-3p, hsa-miR-520d-3p, hsa-miR-520d-5p, hsa-miR-520e-3p, hsa-miR-520f-3p, hsa-miR-520g-3p, hsa-miR-520g-5p, hsa-miR-520h, hsa-miR-522-3p, hsa-miR-524-5p, hsa-miR-526b-3p, hsa-miR-526b-5p, hsa-miR-527, hsa-miR-532-3p,
hsa-miR-532-5p, hsa-miR-541-3p, hsa-miR-543, hsa-miR-544b, hsa-miR-548a-3p, hsa-miR-548a-5p, hsa-miR-548aa, hsa-miR-548ab, hsa-miR-548ac, hsa-miR-548ad-5p, hsa-miR-548ae-3p, hsa-miR-548ae-5p, hsa-miR-548ag, hsa-miR-548ah-3p, hsa-miR-548ah-5p, hsa-miR-548ai, hsa-miR-548aj-3p, hsa-miR-548ak, hsa-miR-548am-3p, hsa-miR-548am-5p, hsa-miR-548an, hsa-miR-548ap-3p, hsa-miR-548ap-5p, hsa-miR-548aq-3p, hsa-miR-548aq-5p,
hsa-miR-548ar-3p, hsa-miR-548ar-5p, hsa-miR-548as-3p, hsa-miR-548as-5p, hsa-miR-548at-3p, hsa-miR-548at-5p, hsa-miR-548au-3p, hsa-miR-548au-5p, hsa-miR-548av-3p, hsa-miR-548av-5p, hsa-miR-548ay-3p, hsa-miR-548ay-5p, hsa-miR-548az-3p, hsa-miR-548b-5p, hsa-miR-548ba, hsa-miR-548bb-3p, hsa-miR-548bb-5p, hsa-miR-548c-3p, hsa-miR-548c-5p, hsa-miR-548d-3p, hsa-miR-548d-5p, hsa-miR-548e-3p, hsa-miR-548f-3p, hsa-miR-548g-3p, hsa-miR-548h-3p,
hsa-miR-548h-5p, hsa-miR-548i, hsa-miR-548j-3p, hsa-miR-548j-5p, hsa-miR-548k, hsa-miR-548l, hsa-miR-548n, hsa-miR-548o-5p, hsa-miR-548s, hsa-miR-548t-3p, hsa-miR-548v, hsa-miR-548w, hsa-miR-548x-3p, hsa-miR-548y, hsa-miR-548z, hsa-miR-550a-3-5p, hsa-miR-550a-3p, hsa-miR-550a-5p, hsa-miR-550b-2-5p, hsa-miR-554, hsa-miR-555, hsa-miR-5571-5p, hsa-miR-5579-3p, hsa-miR-5579-5p, hsa-miR-558,
hsa-miR-5580-3p, hsa-miR-5581-3p, hsa-miR-5581-5p, hsa-miR-5583-5p, hsa-miR-5584-5p, hsa-miR-5588-3p, hsa-miR-5588-5p, hsa-miR-5589-5p, hsa-miR-559, hsa-miR-5590-3p, hsa-miR-563, hsa-miR-567, hsa-miR-5680, hsa-miR-5681a, hsa-miR-5682, hsa-miR-5684, hsa-miR-5688, hsa-miR-5692a, hsa-miR-5697, hsa-miR-5699-3p, hsa-miR-570-3p, hsa-miR-570-5p, hsa-miR-5704, hsa-miR-5706, hsa-miR-5707,
hsa-miR-5708, hsa-miR-571, hsa-miR-576-3p, hsa-miR-577, hsa-miR-578, hsa-miR-580-3p, hsa-miR-581, hsa-miR-583, hsa-miR-584-3p, hsa-miR-584-5p, hsa-miR-585-5p, hsa-miR-587, hsa-miR-590-3p, hsa-miR-590-5p, hsa-miR-592, hsa-miR-593-5p, hsa-miR-597-5p, hsa-miR-600, hsa-miR-603, hsa-miR-605-3p, hsa-miR-607, hsa-miR-6076, hsa-miR-608, hsa-miR-6081, hsa-miR-6083,
hsa-miR-6086, hsa-miR-6088, hsa-miR-6089, hsa-miR-612, hsa-miR-6128, hsa-miR-6131, hsa-miR-6132, hsa-miR-6134, hsa-miR-615-3p, hsa-miR-616-5p, hsa-miR-6165, hsa-miR-619-5p, hsa-miR-621, hsa-miR-623, hsa-miR-624-3p, hsa-miR-624-5p, hsa-miR-625-5p, hsa-miR-627-3p, hsa-miR-632, hsa-miR-633, hsa-miR-640, hsa-miR-642a-5p, hsa-miR-643, hsa-miR-644a, hsa-miR-646,
hsa-miR-649, hsa-miR-6499-3p, hsa-miR-650, hsa-miR-6500-5p, hsa-miR-6501-3p, hsa-miR-6504-5p, hsa-miR-6505-3p, hsa-miR-6506-5p, hsa-miR-6507-3p, hsa-miR-6508-5p, hsa-miR-651-5p, hsa-miR-6510-5p, hsa-miR-6511a-5p, hsa-miR-6512-3p, hsa-miR-6513-5p, hsa-miR-6514-5p, hsa-miR-6515-5p, hsa-miR-6516-5p, hsa-miR-652-3p, hsa-miR-654-5p, hsa-miR-655-5p, hsa-miR-656-3p, hsa-miR-657, hsa-miR-659-3p, hsa-miR-660-3p,
hsa-miR-661, hsa-miR-664a-5p, hsa-miR-665, hsa-miR-668-3p, hsa-miR-670-5p, hsa-miR-6715b-3p, hsa-miR-6720-5p, hsa-miR-6722-3p, hsa-miR-6722-5p, hsa-miR-6724-5p, hsa-miR-6727-3p, hsa-miR-6728-3p, hsa-miR-6730-3p, hsa-miR-6730-5p, hsa-miR-6731-5p, hsa-miR-6733-3p, hsa-miR-6733-5p, hsa-miR-6735-5p, hsa-miR-6736-3p, hsa-miR-6739-5p, hsa-miR-6740-3p, hsa-miR-6740-5p, hsa-miR-6742-3p, hsa-miR-6742-5p, hsa-miR-6744-3p,
hsa-miR-6745, hsa-miR-6747-3p, hsa-miR-6748-5p, hsa-miR-6749-3p, hsa-miR-675-3p, hsa-miR-6752-5p, hsa-miR-6756-5p, hsa-miR-6757-5p, hsa-miR-6758-3p, hsa-miR-6758-5p, hsa-miR-6761-5p, hsa-miR-6765-5p, hsa-miR-6766-5p, hsa-miR-6768-3p, hsa-miR-6768-5p, hsa-miR-6769a-5p, hsa-miR-6769b-3p, hsa-miR-6769b-5p, hsa-miR-6770-5p, hsa-miR-6773-3p, hsa-miR-6773-5p, hsa-miR-6776-3p, hsa-miR-6776-5p, hsa-miR-6777-3p, hsa-miR-6778-3p,
hsa-miR-6778-5p, hsa-miR-6779-5p, hsa-miR-6780a-3p, hsa-miR-6780a-5p, hsa-miR-6780b-5p, hsa-miR-6783-3p, hsa-miR-6783-5p, hsa-miR-6785-5p, hsa-miR-6787-3p, hsa-miR-6788-5p, hsa-miR-6790-3p, hsa-miR-6791-3p, hsa-miR-6791-5p, hsa-miR-6792-3p, hsa-miR-6792-5p, hsa-miR-6793-3p, hsa-miR-6794-5p, hsa-miR-6796-3p, hsa-miR-6796-5p, hsa-miR-6797-3p, hsa-miR-6797-5p, hsa-miR-6799-5p, hsa-miR-6800-3p, hsa-miR-6802-3p, hsa-miR-6804-5p,
hsa-miR-6806-3p, hsa-miR-6808-5p, hsa-miR-6809-5p, hsa-miR-6810-5p, hsa-miR-6811-3p, hsa-miR-6814-5p, hsa-miR-6816-5p, hsa-miR-6821-3p, hsa-miR-6822-3p, hsa-miR-6823-5p, hsa-miR-6829-3p, hsa-miR-6830-3p, hsa-miR-6831-5p, hsa-miR-6832-5p, hsa-miR-6835-3p, hsa-miR-6836-5p, hsa-miR-6837-5p, hsa-miR-6838-5p, hsa-miR-6840-3p, hsa-miR-6842-5p, hsa-miR-6843-3p, hsa-miR-6846-5p, hsa-miR-6848-3p, hsa-miR-6848-5p, hsa-miR-6849-3p,
hsa-miR-6851-5p, hsa-miR-6852-5p, hsa-miR-6855-3p, hsa-miR-6856-5p, hsa-miR-6857-3p, hsa-miR-6858-5p, hsa-miR-6860, hsa-miR-6861-5p, hsa-miR-6864-3p, hsa-miR-6864-5p, hsa-miR-6865-3p, hsa-miR-6867-5p, hsa-miR-6868-5p, hsa-miR-6871-3p, hsa-miR-6871-5p, hsa-miR-6873-5p, hsa-miR-6875-3p, hsa-miR-6878-3p, hsa-miR-6878-5p, hsa-miR-6879-3p, hsa-miR-6879-5p, hsa-miR-6880-3p, hsa-miR-6881-3p, hsa-miR-6881-5p, hsa-miR-6883-5p,
hsa-miR-6884-5p, hsa-miR-6885-3p, hsa-miR-6887-3p, hsa-miR-6890-3p, hsa-miR-6891-5p, hsa-miR-6892-3p, hsa-miR-6893-5p, hsa-miR-6894-5p, hsa-miR-6895-5p, hsa-miR-7-1-3p, hsa-miR-7-2-3p, hsa-miR-7-5p, hsa-miR-708-3p, hsa-miR-7106-5p, hsa-miR-7109-3p, hsa-miR-7110-3p, hsa-miR-7110-5p, hsa-miR-7150, hsa-miR-7151-3p, hsa-miR-7152-3p, hsa-miR-7155-3p, hsa-miR-7157-5p, hsa-miR-7159-3p, hsa-miR-7160-5p, hsa-miR-7161-3p,
hsa-miR-7162-3p, hsa-miR-744-5p, hsa-miR-7515, hsa-miR-759, hsa-miR-760, hsa-miR-761, hsa-miR-764, hsa-miR-765, hsa-miR-766-3p, hsa-miR-766-5p, hsa-miR-767-5p, hsa-miR-769-5p, hsa-miR-7703, hsa-miR-7705, hsa-miR-7843-5p, hsa-miR-7844-5p, hsa-miR-7852-3p, hsa-miR-7853-5p, hsa-miR-7854-3p, hsa-miR-7977, hsa-miR-802, hsa-miR-8052, hsa-miR-8054, hsa-miR-8055, hsa-miR-8057,
hsa-miR-8061, hsa-miR-8062, hsa-miR-8063, hsa-miR-8067, hsa-miR-8072, hsa-miR-8073, hsa-miR-8075, hsa-miR-8077, hsa-miR-8082, hsa-miR-8085, hsa-miR-8485, hsa-miR-873-3p, hsa-miR-875-3p, hsa-miR-877-3p, hsa-miR-877-5p, hsa-miR-885-3p, hsa-miR-887-5p, hsa-miR-888-3p, hsa-miR-891a-3p, hsa-miR-892c-5p, hsa-miR-9-3p, hsa-miR-922, hsa-miR-924, hsa-miR-92a-2-5p, hsa-miR-92a-3p,
hsa-miR-92b-3p, hsa-miR-93-3p, hsa-miR-93-5p, hsa-miR-939-3p, hsa-miR-940, hsa-miR-95-5p, hsa-miR-9500, hsa-miR-96-5p, hsa-miR-98-3p
